Set: isthmic basal plate
Species: Mus musculus (genes given as human orthologs)
Database: Harmonizome dataset Allen Brain Atlas Adult Mouse Brain Tissue Gene Expression Profiles
Set type: tissue
Association: gene-tissue associations by differential expression of gene across tissues
Measurement: gene expression by in situ hybridization

High expression (70):
- PAFAH1B3 (platelet activating factor acetylhydrolase 1b catalytic subunit 3)
- PTGER2 (prostaglandin E receptor 2)
- TPH2 (tryptophan hydroxylase 2)
- SLC6A4 (solute carrier family 6 member 4)
- FAM169A (family with sequence similarity 169 member A)
- PLCXD3 (phosphatidylinositol specific phospholipase C X domain containing 3)
- SLC37A2 (solute carrier family 37 member 2)
- TMC1 (transmembrane channel like 1)
- CDC6 (cell division cycle 6)
- SEC24A (SEC24 homolog A, COPII component)
- MANSC4 (MANSC domain containing 4)
- AWAT2 (acyl-CoA wax alcohol acyltransferase 2)
- SLC17A8 (solute carrier family 17 member 8)
- EN1 (engrailed homeobox 1)
- GCH1 (GTP cyclohydrolase 1)
- EVA1C (eva-1 homolog C)
- SLC22A3 (solute carrier family 22 member 3)
- FGD5 (FYVE, RhoGEF and PH domain containing 5)
- MCEMP1 (mast cell expressed membrane protein 1)
- KLF11 (KLF transcription factor 11)
- ALDOC (aldolase, fructose-bisphosphate C)
- CCL28 (C-C motif chemokine ligand 28)
- EXD1 (exonuclease 3'-5' domain containing 1)
- ALDH1A1 (aldehyde dehydrogenase 1 family member A1)
- PDILT (protein disulfide isomerase like, testis expressed)
- HMGCLL1 (3-hydroxy-3-methylglutaryl-CoA lyase like 1)
- SPX (spexin hormone)
- DDC (dopa decarboxylase)
- SLC10A4 (solute carrier family 10 member 4)
- TEDDM1 (transmembrane epididymal protein 1)
- FEN1 (flap structure-specific endonuclease 1)
- SLC18A2 (solute carrier family 18 member A2)
- RCAN3 (regulator of calcineurin 3)
- GLTPD2 (glycolipid transfer protein domain containing 2)
- RPL12 (ribosomal protein L12)
- PAX5 (paired box 5)
- FAM184A (family with sequence similarity 184 member A)
- GJD3 (gap junction protein delta 3)
- ARMCX6 (armadillo repeat containing X-linked 6)
- SLC9B2 (solute carrier family 9 member B2)
- HTR1A (5-hydroxytryptamine receptor 1A)
- SLC6A3 (solute carrier family 6 member 3)
- FOXA1 (forkhead box A1)
- MAOB (monoamine oxidase B)
- H2BW2 (H2B.W histone 2)
- UMOD (uromodulin)
- CNTN1 (contactin 1)
- SLC10A2 (solute carrier family 10 member 2)
- MBD5 (methyl-CpG binding domain protein 5)
- LIX1 (limb and CNS expressed 1)
- HK1 (hexokinase 1)
- GLYCTK (glycerate kinase)
- ESR2 (estrogen receptor 2)
- MVD (mevalonate diphosphate decarboxylase)
- CLCN5 (Cl-/H+ antiporter 5)
- PLEKHG4 (pleckstrin homology and RhoGEF domain containing G4)
- CRYBA2 (crystallin beta A2)
- TFAP2C (transcription factor AP-2 gamma)
- TVP23A (trans-golgi network vesicle protein 23 homolog A)
- RIGI (RNA sensor RIG-I)
- RNF152 (ring finger protein 152)
- GUCY2C (guanylate cyclase 2C)
- AGPAT4 (1-acylglycerol-3-phosphate O-acyltransferase 4)
- PCDHAC1 (protocadherin alpha subfamily C, 1)
- BPNT1 (3'(2'), 5'-bisphosphate nucleotidase 1)
- ERAP1 (endoplasmic reticulum aminopeptidase 1)
- UGDH (UDP-glucose 6-dehydrogenase)
- KRT4 (keratin 4)
- CAMP (cathelicidin antimicrobial peptide)
- SLC46A2 (solute carrier family 46 member 2)

Low expression (102):
GLIPR2, HSCB, GPRC5A, TEX28, PHETA2, COX7A1, GCFC2, CBR4, IFI44L, GNA14, CUZD1, ADAMTS15, HOXB3, OXNAD1, CLEC4A, KCNV1, C6orf15, IGFBP1, LY96, EEF2KMT, ADAMTS8, UGT2B7, TSGA13, SYCP1, ANTXRL,
GKN1, ADAMDEC1, ALPI, SKA1, STPG3, GK, CYSLTR2, LYG2, LBR, IL18RAP, SLC46A1, INHBE, SSMEM1, SLC16A8, PLCB2, HUS1B, GPR35, AXIN2, CASP16P, TMEM236, GNRH1, ARL5B, GZMA, FOXR1, QRFP,
VANGL1, IL5RA, FAM162B, CALHM4, OR4K1, ETFBKMT, ZNF605, PBX1, CLEC4G, CCDC122, GPR15, TP73, TENT5D, HOXD13, RAMP1, SLC12A1, SERPINB9, MS4A2, INSRR, C1orf210, CES5A, RILPL2, IL12RB2, GSTK1, DNAJC16,
NETO2, TNNT2, TEKT5, FGF17, CEP112, RWDD3, MYO1H, MZF1, ACVR1C, OSMR, TNFRSF8, LHX6, TNS4, CFAP276, NUPR2, STXBP2, TRIP13, IGFN1, ZNF580, PLIN1, CYB5R2, SHC4, CEACAM19, SLURP1, LCN10,
DPEP2, GK5
